# MP_ABNORMAL_LENS_CAPSULE_MORPHOLOGY

Organism: Mus musculus
Source: MSigDB 2026.2.Mm, Mammalian Phenotype Ontology

any structural anomaly of the elastic, clear, membrane-like structure, that is outer most layer of the lens

Members (19):
- Hsf4 (heat shock transcription factor 4)
- Sparc (secreted acidic cysteine rich glycoprotein)
- Lim2 (lens intrinsic membrane protein 2)
- Cryga (crystallin, gamma A)
- Pex7 (peroxisomal biogenesis factor 7)
- Tdrd7 (tudor domain containing 7)
- Tbc1d20 (TBC1 domain family, member 20)
- Nhs (NHS actin remodeling regulator)
- Trpm3 (transient receptor potential cation channel, subfamily M, member 3)
- Cryge (crystallin, gamma E)
- Col4a1 (collagen, type IV, alpha 1)
- Cryaa (crystallin, alpha A)
- Gja8 (gap junction protein, alpha 8)
- Abi2 (abl interactor 2)
- Col4a5 (collagen, type IV, alpha 5)
- Bcar3 (breast cancer anti-estrogen resistance 3)
- Tgfa (transforming growth factor alpha)
- Cdkn2a (cyclin dependent kinase inhibitor 2A)
- Pxdn (peroxidasin)

Exact source: MP:0003236
